chronic obstructive pulmonary disease
Rattus norvegicus, Rat Genome Database disease ontology annotations

An obstructive lung disease that is a chronic and progressive disorder of small airways in the lungs and that is characterized by irreversible airflow obstruction, typically identified by reductions in quantitative spirometric indices, induced forced expiratory volume at 1 second (FEV1) and the ratio of FEV1 to forced vital capacity (less than 0.7 is diagnostic of COPD). Lung volume is increased and pulmonary hypertension may occur. The pathologic changes result in the disruption of the airflow in the bronchial airways. Signs and symptoms include shortness of breath, wheezing, productive cough and chest tightness. COPD is a consequence (an end result) of chronic bronchitis, emphysema or both.

Identifier: DOID:3083
Synonyms: Chronic Airflow Obstruction; Chronic Airflow Obstructions; Chronic Obstructive Airway Disease; Chronic Obstructive Lung Disease; COAD; COLD
Parent terms: is a obstructive lung disease
Child terms with annotated genes: Asthma-Chronic Obstructive Pulmonary Disease Overlap Syndrome (2); Chronic Bronchitis (19); pulmonary emphysema (71)
Evidence codes: IAGP association of genotype and phenotype; IDA direct assay; IEP expression pattern; IMP mutant phenotype; ISO sequence orthology

Genes annotated directly (226):
- Abcc1: severity, ISO PMID:12930913; ISO PMID:20487524
- Ace: ISO PMID:20096799 | disease progression, ISO PMID:19493329 | susceptibility, ISO PMID:20156752
- Adam33 (ADAM metallopeptidase domain 33): ISO PMID:19284602 | susceptibility, ISO PMID:20003279
- Adam9: ISO PMID:36522710
- Adcy2: ISO PMID:22461431
- Adipoq: ISO PMID:21179920 | disease progression, ISO PMID:22207678
- Adora2a: ISO PMID:16339780
- Adrb1: ISO from ClinVar; ISO PMID:11527135
- Adrb2: ISO PMID:11527135; ISO PMID:18789663; ISO PMID:20211002; 1 more | disease progression, ISO PMID:19080468 | severity, ISO PMID:18667995; ISO PMID:19747908
- Ager: ISO from ClinVar; ISO PMID:20133931
- Ang: ISO PMID:21916917
- Bambi: ISO PMID:27549738
- Bcl2l1: ISO PMID:22686245
- Bdkrb2: ISO PMID:16600946
- Bnip3: treatment, IEP PMID:25888379
- C3: ISO PMID:17975205
- C5: severity, ISO PMID:20500690
- C5ar1: ISO PMID:19926870
- Casp12: treatment, IEP PMID:24694971
- Casp3: treatment, IEP PMID:28496315
- Casp8: treatment, IEP PMID:28496315
- Cat: ISO PMID:20080081
- Ccl1: severity, ISO PMID:16864713
- Ccl11: severity, ISO PMID:19925666
- Ccl17: ISO PMID:18684970
- Ccl2: ISO PMID:20497022
- Ccl22: ISO PMID:18684970
- Ccl4 (C-C motif chemokine ligand 4): ISO PMID:11475557; ISO PMID:17868461
- Ccl5: ISO PMID:19703829
- Ccl7: ISO PMID:21327296
- Ccn2: IEP PMID:19659652
- Ccr3 (C-C motif chemokine receptor 3): ISO PMID:19017998
- Ccr5: ISO PMID:19229703
- Cd28: ISO PMID:18057064; ISO PMID:19220836
- Cd40: severity, ISO PMID:20699612
- Cd80: ISO PMID:19729666
- Cd86: severity, ISO PMID:19729666 | susceptibility, ISO PMID:20732370
- Cd8a: ISO from CTD PMID:17950725
- Cdkn1a: ISO from CTD PMID:35303175
- Cdkn2a: ISO from CTD PMID:35303175
- Cftr: disease progression, ISO PMID:18652532
- Chi3l1: ISO PMID:20656949; ISO PMID:31413557
- Chit1: ISO PMID:19491341; ISO PMID:20042671; ISO PMID:26372680; 2 more
- Chrm3: ISO PMID:19281093
- Chrna3: ISO PMID:28474623 | disease progression, ISO PMID:26751916 | susceptibility, ISO PMID:22441734; ISO PMID:23056235; ISO PMID:23207642; 2 more
- Chrna5: ISO PMID:28474623 | susceptibility, ISO PMID:29993116; ISO PMID:33419953
- Chrna7: disease progression, ISO PMID:25407004
- Clca1: ISO PMID:14985398 | severity, ISO PMID:17637221
- Cma1: ISO PMID:18783610
- Col1a1: ISO PMID:15469929
- Crhr1: treatment, ISO PMID:19210659
- Crp: ISO PMID:21506665; ISO from CTD PMID:29329563 | severity, ISO PMID:21468168
- Csf2: ISO PMID:19213775
- Cst3: ISO PMID:27994288
- Ctla4: ISO PMID:21129004 | susceptibility, ISO PMID:20732370
- Ctss (cathepsin S): ISO PMID:27994288 | susceptibility, ISO PMID:29976774
- Cxcl1: ISO PMID:20858153; ISO from CTD PMID:23099361
- Cxcl10 (C-X-C motif chemokine ligand 10): ISO PMID:17925429
- Cxcl11: ISO PMID:17925429
- Cxcl2: ISO from CTD PMID:23099361
- Cxcl3: ISO from CTD PMID:23099361
- Cxcl6 (C-X-C motif chemokine ligand 6): severity, ISO PMID:12857718
- Cxcl9: ISO PMID:17925429; ISO PMID:19229703
- Cxcr2: severity, ISO PMID:12857718
- Cxcr3: ISO PMID:19017998 | disease progression, ISO PMID:19218194
- Cyba: susceptibility, ISO PMID:19567155; ISO PMID:20080081
- Cyp1a1: ISO from CTD PMID:19022366 | severity, ISO PMID:19507017 | susceptibility, ISO PMID:20080081
- Cyp1a2: ISO from CTD PMID:20797314 | susceptibility, ISO PMID:20080081
- Cyp27b1: susceptibility, ISO PMID:39583968
- Cyp2e1: ISO PMID:17442289
- Cyp2r1: susceptibility, ISO PMID:39583968
- Ddit3: treatment, IEP PMID:24694971
- Defb1: ISO PMID:11829455 | susceptibility, ISO PMID:15569478
- Dsp: ISO from CTD PMID:28166215
- Edn1: ISO PMID:10445603; ISO PMID:20707291
- Eefsec: ISO from CTD PMID:28166215
- Egfr (epidermal growth factor receptor): IEP PMID:22732689; ISO PMID:16393673
- Egr1: ISO PMID:15469929; ISO PMID:20417178
- Eln: ISO PMID:16081882; ISO from CTD PMID:25106431
- Ephx1: ISO from CTD PMID:9288046; ISO PMID:9288046 | susceptibility, ISO PMID:18811882
- Erbb3 (erb-b2 receptor tyrosine kinase 3): IEP PMID:17908459
- F2: severity, ISO PMID:21660493
- F2rl1: ISO PMID:21245013
- Faim2 (Fas apoptotic inhibitory molecule 2): IEP PMID:29208459
- Fam13a: ISO from ClinVar; ISO from CTD PMID:20173748; ISO PMID:22027142 | susceptibility, ISO PMID:23299987; ISO PMID:25928290; ISO PMID:26310313; 1 more
- Fas: IEP PMID:29208459
- Faslg: IEP PMID:29208459
- Fkbp5: treatment, ISO PMID:31022961
- Flt1: ISO PMID:15681497
- Foxo3 (forkhead box O3): ISO from CTD PMID:23099361
- Fto: disease progression, ISO PMID:27118560
- Gc: ISO from ClinVar; ISO from GAD PMID:15118671; ISO PMID:9517617 | severity, ISO PMID:24735339; ISO PMID:32546996 | susceptibility, ISO PMID:11757623; ISO PMID:15059409; ISO PMID:16637263; 5 more
- Glcci1: treatment, ISO PMID:28186150
- Grik5: susceptibility, ISO PMID:28900078
- Grin2b: susceptibility, ISO PMID:28900078
- Gsr: ISO PMID:30641209
- Gstcd: ISO PMID:21965014; ISO PMID:37609638
- Gstm1: ISO PMID:16919984 | resistance, ISO PMID:15038404 | susceptibility, ISO PMID:19664521
- Gstp1: ISO PMID:16919984; ISO PMID:17532303 | susceptibility, ISO PMID:20467983
- Gstt1: ISO PMID:19664521 | susceptibility, ISO PMID:20402821
- Gzma: ISO PMID:20047264
- Gzmb: ISO PMID:20540777
- Hba-a1: ISO PMID:39480635
- Hbb-b1: ISO PMID:20836851; ISO PMID:39480635
- Hdac2: IEP PMID:22732689; ISO from CTD PMID:15337792 | treatment, IEP PMID:24940433
- Hdac8: severity, ISO PMID:15888697
- Hhip: ISO from ClinVar | susceptibility, ISO PMID:19996190; ISO PMID:23299987; ISO PMID:25928290
- Hif1a: ISO from CTD PMID:26752192
- Hmox1 (heme oxygenase 1): ISO from CTD; ISO from OMIM; ISO from ClinVar PMID:21088618 | severity, ISO PMID:17254481 | susceptibility, ISO PMID:17203192 | treatment, IEP PMID:20705587
- Hp: ISO PMID:21471098
- Hspa1b: ISO from ClinVar; ISO PMID:30641209
- Hspa4: ISO PMID:19350847
- Htr2a: ISO from CTD PMID:22048642 | susceptibility, ISO PMID:28900078
- Htr4 (5-hydroxytryptamine receptor 4): ISO PMID:21965014; ISO PMID:24286382
- Hykk: ISO from ClinVar | susceptibility, ISO PMID:23299987
- Icam1: ISO PMID:18794286; ISO PMID:20395558; ISO from CTD PMID:29329563
- Il12b: ISO PMID:19279357
- Il12rb2: susceptibility, ISO PMID:35923356
- Il13 (interleukin 13): susceptibility, ISO PMID:15308043; ISO PMID:19796199; ISO PMID:19995275
- Il13ra1: ISO PMID:19796199
- Il16: ISO PMID:20079227
- Il17a (interleukin 17A): IEP PMID:16200865; ISO PMID:19604272; ISO PMID:21477350; 1 more | treatment, IEP PMID:38048893
- Il17f: ISO PMID:21477350; ISO PMID:25844618 | treatment, IEP PMID:38048893
- Il18: ISO PMID:19208460; ISO PMID:20026745
- Il18bp: ISO PMID:20026745
- Il1b: severity, ISO PMID:18579366 | susceptibility, ISO PMID:15766560
- Il1rl1: ISO PMID:19927353; ISO PMID:30952808
- Il1rn: ISO PMID:19291375 | susceptibility, ISO PMID:18579366
- Il27: ISO PMID:18554158
- Il33: ISO PMID:30952808
- Il5: ISO PMID:20858153
- Il5ra (interleukin 5 receptor subunit alpha): ISO PMID:15286446
- Il6: ISO PMID:20819268; ISO from CTD PMID:28864214
- Il9: ISO PMID:15303135
- Ireb2: ISO PMID:19800047; ISO PMID:22914670; ISO PMID:25565795; 1 more | susceptibility, ISO PMID:19800047; ISO PMID:23299987; ISO PMID:29872291
- Jun: ISO PMID:34331613
- Kdr: ISO PMID:15681497
- Keap1: ISO PMID:30641209
- Klf5: ISO from CTD PMID:30639269
- Lcn1 (lipocalin 1): ISO from CTD PMID:28381600
- Lep: ISO PMID:20021311; ISO PMID:21367591 | severity, ISO PMID:20854423
- Lepr: ISO PMID:19196818 | disease progression, ISO PMID:19196818
- Lrp1b: susceptibility, ISO PMID:28522810
- Lrrc32: ISO PMID:35780120
- Map2k4: severity, ISO PMID:20699612
- Map3k7 (mitogen activated protein kinase kinase kinase 7): ISO PMID:34331613
- Mapk8: ISO PMID:34331613 | severity, ISO PMID:20699612
- Mapt (microtubule-associated protein tau): ISO PMID:29335020
- Mbl2: ISO PMID:19411612; ISO PMID:20688922
- Mcam: ISO PMID:23649916
- Mif: ISO from CTD PMID:26752192
- Mir126a: ISO PMID:36522710
- Mir210: disease progression, ISO PMID:27906445; ISO PMID:28745794
- Mir218-2: ISO from CTD PMID:28864214
- Mmp1: IEP PMID:23173262; ISO from ClinVar PMID:25741868
- Mmp14: ISO from CTD PMID:19661247
- Mmp9: ISO from CTD PMID:19299917; ISO PMID:19411568 | severity, ISO PMID:18619044 | susceptibility, ISO PMID:20160424 | treatment, IEP PMID:25842729
- Mpo: IEP PMID:19491038 | severity, ISO PMID:10917466
- Mtcl1: ISO from CTD PMID:28166215
- Muc1: ISO PMID:21474912
- Muc5ac: ISO PMID:17637221; ISO PMID:19723147 | treatment, IDA PMID:22282955
- Muc5b: ISO PMID:18776153
- Nat2: susceptibility, ISO PMID:12884528; ISO PMID:17442289
- Nfe2l2: IEP PMID:22737924; ISO PMID:30641209
- Nod1: severity, ISO PMID:28536249
- Nod2: severity, ISO PMID:21943069
- Nos1 (nitric oxide synthase 1): severity, ISO PMID:12816735; ISO PMID:19797159
- Nos2: ISO PMID:12797490; ISO from CTD PMID:21843929
- Nos3: ISO from CTD PMID:21843929
- Nqo1: susceptibility, ISO PMID:19705749 | treatment, IEP PMID:28790194
- Nr3c1: ISO PMID:20450542; ISO PMID:9926163
- Ntf3: ISO PMID:15843147
- Ntrk1: ISO PMID:21429417
- Pde4d: susceptibility, ISO PMID:17016624
- Pid1: ISO PMID:24737086 | susceptibility, ISO PMID:24737086
- Plau: IMP PMID:17651644 | severity, ISO PMID:20624254
- Plaur: IEP PMID:17651644
- Polr2a: ISO PMID:24926854
- Pon1: ISO PMID:16380766
- Ppargc1a: ISO PMID:20732852
- Prnp: ISO PMID:30641209
- Ptgdr2 (prostaglandin D2 receptor 2): ISO PMID:31572551
- Ptger2: ISO PMID:33545665
- Ptgs2 (prostaglandin-endoperoxide synthase 2): ISO PMID:15949313; ISO PMID:21655952; ISO PMID:33545665
- Rapgef3: ISO from CTD PMID:22363678
- Rela: ISO PMID:34331613
- Rnasel: ISO PMID:23913960
- Rora: ISO PMID:24943193; ISO PMID:31572551
- RT1-Hb-ps1: ISO PMID:21423603
- Rtel1: ameliorates, ISO PMID:28360516
- Selp: severity, ISO PMID:20646456
- Serpina1: ISO from ClinVar PMID:10194472; ISO from CTD PMID:16278826; ISO PMID:20298391
- Serpina3n: ISO PMID:17261175; ISO from ClinVar PMID:25741868; ISO PMID:8244391 | susceptibility, ISO PMID:10849024
- Serpine1: IEP PMID:17651644; ISO PMID:11929177
- Serpine2: susceptibility, ISO PMID:16358219; ISO PMID:17446335; ISO PMID:19949669; 2 more
- Sftpa1: ISO PMID:19367700; ISO PMID:19797132 | susceptibility, ISO PMID:11589345
- Sftpb: ISO PMID:15817713 | severity, ISO PMID:18550614 | susceptibility, ISO PMID:11589345; ISO PMID:15315329
- Sftpc (surfactant protein C): disease progression, ISO PMID:18038590
- Sftpd: ISO PMID:18310480; ISO PMID:19797132; ISO from CTD PMID:28166215 | severity, ISO PMID:20075511 | susceptibility, ISO PMID:20448057
- Slc22a4: treatment, IEP PMID:32707498
- Slc22a5: treatment, IEP PMID:32707498
- Slc6a4: susceptibility, ISO PMID:20981038
- Slpi: treatment, IEP PMID:18375249
- Smad4: treatment, IEP PMID:18375249
- Smpd3: IEP PMID:20448054
- Sod3: ISO from CTD PMID:16399992; ISO PMID:16399992 | susceptibility, ISO PMID:16399992
- Stat4: IEP PMID:24321062
- Sting1: ISO PMID:29421524
- Tab2: ISO PMID:34331613
- Tert: ISO from ClinVar PMID:25346280
- Tgfb1: IMP PMID:18269849; ISO from CTD PMID:16365456 | susceptibility, ISO PMID:20193474
- Timp1: treatment, IEP PMID:25842729
- Tlr4: ISO PMID:19080469; ISO PMID:28536249 | susceptibility, ISO PMID:20169003
- Tmem18: disease progression, ISO PMID:27118560
- Tnf: ISO PMID:11179116; ISO PMID:12537602; ISO from CTD PMID:15337792; 3 more | disease progression, ISO PMID:20299531
- Tnfrsf1a: severity, ISO PMID:19643942
- Tnfrsf1b (TNF receptor superfamily member 1B): severity, ISO PMID:21037022
- Tnfrsf8: ISO from CTD PMID:29984229
- Tnfsf8: ISO from CTD PMID:29984229
- Tnnt2: ISO from CTD PMID:18068611
- Tns1: ISO PMID:21965014; ISO PMID:31831813
- Tp53: ISO from CTD PMID:17274270
- Trpa1: severity, ISO PMID:33567636
- Trpv4: ISO from CTD PMID:21245013
- Vegfa: ISO PMID:15681497 | treatment, IEP PMID:20705587
- Xrcc5 (X-ray repair cross complementing 5): ISO PMID:22027142 | susceptibility, ISO PMID:20463177

Genes annotated directly: ISO from ClinVar (15):
- Arnt2 (aryl hydrocarbon receptor nuclear translocator 2)
- Bmal2 (basic helix-loop-helix ARNT like 2)
- Chrnb4 (cholinergic receptor nicotinic beta 4 subunit)
- Cyp11a1 (cytochrome P450, family 11, subfamily a, polypeptide 1)
- Cyp2c79 (cytochrome P450, family 2, subfamily c, polypeptide 79)
- Cyp2j4 (cytochrome P450, family 2, subfamily j, polypeptide 4)
- Cyp46a1 (cytochrome P450, family 46, subfamily a, polypeptide 1)
- Cyp4b1 (cytochrome P450, family 4, subfamily b, polypeptide 1)
- Hspa1a (heat shock protein family A (Hsp70) member 1A)
- Hspa1l (heat shock protein family A (Hsp70) member 1 like)
- Mgst1 (microsomal glutathione S-transferase 1)
- Mgst3 (microsomal glutathione S-transferase 3)
- Scgb1a1 (secretoglobin family 1A member 1)
- Tollip (toll interacting protein)
- Vdr (vitamin D receptor)

Shown not to apply (16):
- Hspa4 : no association, ISO PMID:22140545
- Defb1 : no association, ISO PMID:16700921
- Il1rn : no association, ISO PMID:18364273
- Gstcd : no association, ISO PMID:24286382
- Il1b : no association, ISO PMID:17380888; ISO PMID:18364273
- Chit1 : no association, ISO PMID:36497025
- Adam33 : no association, ISO PMID:20156753
- Cyp1a1 : no association, ISO PMID:18389617
- Tnf : no association, ISO PMID:15820084
- Il13 : no association, ISO PMID:15820084
- Ephx1 : no association, ISO PMID:17564249; ISO PMID:18614560; ISO PMID:20932192
- Tgfb1 : no association, ISO PMID:19186046
- Gc : no association, ISO PMID:19996341
- Gstp1 : no association, ISO PMID:17439673
- Adrb2 : no association, ISO PMID:19293197
- Ireb2 : no association, IAGP PMID:22027142

Further genes annotated to more specific terms (35):
Itgb6, Bloc1s6, Clptm1l, Il15, Fut8, Ptma, Npy, Gstm3, Il17ra, Alb, Cx3cl1, Elane, Kl, Csmd1, Arid1a, Mmp2, Mmp12, Tacr1, Mus81, Gclc, Pgf, Fstl1, Sox5, Gstm5, Fga,
Smo, Csf3, Nfkbia, Scnn1b, Tlr2, Il21r, Spink5, Ins2, Il10, Ednra
